# Polyarthritis

Organism: Homo sapiens
Source: Enrichr library GeDiPNet 2023
Set type: genes associated with a disease
Resource: http://gedipnet.bicnirrh.res.in/

Genes (18):
- ANKRD55 (ankyrin repeat domain 55)
- CD247 (CD247 molecule)
- CD69 (CD69 molecule)
- COL2A1 (collagen type II alpha 1 chain)
- COPA (coat protein complex I subunit alpha)
- CPT2 (carnitine palmitoyltransferase 2)
- DMP1 (dentin matrix acidic phosphoprotein 1)
- ENPP1 (ectonucleotide pyrophosphatase/phosphodiesterase 1)
- HP (haptoglobin)
- IL2RA (interleukin 2 receptor subunit alpha)
- IL2RB (interleukin 2 receptor subunit beta)
- MEFV (MEFV innate immunity regulator, pyrin)
- NLRP1 (NLR family pyrin domain containing 1)
- NOD2 (nucleotide binding oligomerization domain containing 2)
- PTPN2 (protein tyrosine phosphatase non-receptor type 2)
- PTPN22 (protein tyrosine phosphatase non-receptor type 22)
- STAT4 (signal transducer and activator of transcription 4)
- ZFP36 (ZFP36 zinc finger CCCH-type)
